# PMC2668982__F2

Organism: Homo sapiens
Source: Harmonizome dataset PFOCR Pathway Figure Associations 2024
Set type: pathway
Association: protein-pathway associations extracted from figures in published literature
Measurement: association by literature curation

CCN1 signaling and crosstalk with TNFA (Pathway Figure Optical Character Recognition, )

Genes (9):
- TRADD (TNFRSF1A associated via death domain)
- BAX (BCL2 associated X, apoptosis regulator)
- CASP10 (caspase 10)
- FADD (Fas associated via death domain)
- TRAF2 (TNF receptor associated factor 2)
- CASP8 (caspase 8)
- BID (BH3 interacting domain death agonist)
- RAC1 (Rac family small GTPase 1)
- CCN1 (cellular communication network factor 1)

Study: PMC2668982
Link: https://pfocr.wikipathways.org/figures/PMC2668982__F2.html
